Organism: Rattus norvegicus
Source: Alliance of Genome Resources disease annotations
Evidence codes: IEA electronic annotation

Associated genes (1):
- Creb3l1 (cAMP responsive element binding protein 3-like 1): implicated via orthology, IEA based on CREB3L1 (Hsa)

Disease: osteogenesis imperfecta type 16
An osteogenesis imperfecta that has material basis in contiguous gene deletion on chromosome 11p11.
Identifier: DOID:0110345
Synonyms: chromosome 11p11.2 deletion syndrome 91.3-KB; OI16; osteogenesis imperfecta type XVI
Parent terms: is a osteogenesis imperfecta
